Organism: Homo sapiens
Source: Harmonizome dataset TargetScan Predicted Nonconserved microRNA Targets
Set type: microRNA
Association: target gene-microRNA associations predicted using nonconserved miRNA seed sequences
Measurement: association by computational motif search

Genes (228):
CTAGE1, SMIM15, METTL4, CTXN2, HNRNPUL1, NAPSA, LRRN4CL, STON1, MIA2, AXIN2, LOC100130357, HTR2C, RHOBTB1, TMPRSS11D, ZNF451, DHX33, KRTAP4-11, IGFBP7, KRTAP4-8, KRTAP4-9, SHOC1, PRKN, NRG4, MID1, CCDC68,
NOMO3, TPP2, TMEM196, NOMO1, ZWINT, NUAK2, LINC02898, FCHO2, MALL, OTUB2, CCDC122, TAF5, ETHE1, ECT2, EML6, KCNIP3, FAM120AOS, AUH, POFUT3, GPR85, SCOC, CNGB1, AHI1, SNX4, TGM4,
ABCA13, DNAJC18, C16orf82, WDR83OS, NEMP2, MAP2, RAB10, PLXNA4, TMEM69, SDR16C5, CCR1, CCDC121, TP53TG3B, SEPTIN6, FEM1A, KCNJ15, ZNF765, TP53TG3C, PPP1R3C, LANCL2, TDG, SLC25A13, COPA, NEDD1, SYT14,
MTCP1, AKAP1, KERA, YPEL4, ASB5, IFT70A, ASTN2, TOP2A, HCN4, FBP2, TUBB1, CEP97, ZNF761, PRKAA2, AMOT, TIAM2, NDUFV3, MLLT10, EDA, SLC24A1, TSHZ1, CAMK4, SMARCE1, KHDRBS1, CAST,
BCAP29, CPZ, FADS1, BMP3, CRX, GCC1, DEFB132, ISCA1, ZNF780B, PER2, HPSE, AKAP11, ELOVL4, EIF1AY, FRMD6, TCP11L1, TFEC, BDP1, CCDC152, TMEM45B, FBXL14, RFC3, FAN1, MVB12B, MACF1,
MMP8, TTC12, LMAN1, RCAN3, NDST3, PCLO, COMMD8, MED13, FAM114A2, AADAT, ZNF483, VOPP1, IKZF3, DISC1, ASXL1, TMEM135, OLFML3, DESI2, ACAP2, ARGFX, MRPL17, PABPC4L, UHRF2, HDAC9, EGR2,
ANGPT1, SELL, UTY, NHERF4, STEAP1B, ACVR1C, COX11, VXN, UNC79, ANGEL2, TMEFF1, ANGPT2, FTH1, KLHL7, C1S, MSANTD3-TMEFF1, LPAR6, ADGRF2P, NAGK, WNT3A, RAVER2, GCDH, NUP62, CUTC, PRUNE2,
PTAR1, VCAN, VIPR2, INPP4A, HOXB2, ZNF83, CDY1, TNFSF10, SORL1, OAS2, EIF2S1, PNLIPRP1, ZNF24, CDY1B, IDI2, TBC1D23, MDH1B, LAMA3, MAP4, SLC31A1, WWP2, NDP, MAPK9, GGNBP2, CADPS,
NFS1, FZD10, PTGIS, GPR26, TLL2, GP1BA, TOX, SYP, MED28, MOG, KANSL2, ETV1, ANKRD18A, ATG5, CFL2, TMEM14C, HERC6, METTL9, OR9Q1, GCNT2, SLC6A15, CSDE1, MATCAP2, ASXL3, C9orf152,
SWT1, DNAJA2, ARL2BP

Gene list: hsa-miR-3681
Link: http://www.targetscan.org/cgi-bin/targetscan/vert_70/targetscan.cgi?mirg=hsa-miR-3681
